Relations of Homo sapiens BEX1 in MSigDB transcription factor motif sets, through Pathway Commons

BEX1 has its expression controlled by ARNT; E4F1; FOXO4; MTF1; MYC; SREBF1; ZNF423.